sleep apnea
Drosophila melanogaster, Alliance of Genome Resources disease annotations

A sleep disorder characterized by repeated cessation and commencing of breathing that repeatedly disrupts sleep.

Identifier: DOID:0050847
Synonyms: hypersomnia with periodic respiration; sleep apneas; sleep apnea syndrome; sleep disordered breathing; sleep hypopnea
Parent terms: is a Intrinsic Sleep Disorders; is a Apnea
Child terms with annotated genes: obstructive sleep apnea (33); central sleep apnea (7)
Evidence codes: IEA electronic annotation

Associated genes (4):
- Nhe2 (Na[+]/H[+] hydrogen exchanger 2): marker via orthology, IEA based on Slc9a3 (Rno)
- Spn28Dc (Serpin 28Dc): marker via orthology, IEA based on SERPINE1 (Hsa)
- Tbp (TATA binding protein): marker via orthology, IEA based on TBP (Hsa)
- Trhn (Tryptophan hydroxylase neuronal): implicated via orthology, IEA based on Tph2 (Rno)

Further genes annotated to more specific terms (38):
CtsL2, scw, tau, Mdr65, Ance-5, Acer, Ance-2, PHDP, lbl, Ance-3, lbe, Hr96, Muc11A, Myo61F, glob1, dl, Ho, CG10226, C15, Muc12Ea, vn, Nos, Octbeta3R, TkR99D, Octbeta2R,
Ance, Ance-4, SerT, CtsL3, Mdr49, gbb, Mdr50, cocoon, Dif, Appl, TBPH, AdoR, Sap-r
